Organism: Caenorhabditis elegans
Source: Alliance of Genome Resources disease annotations
Evidence codes: IEA electronic annotation

Associated genes (5):
- mec-6 (Mechanosensory abnormality protein 6): marker via orthology, IEA based on PON1 (Hsa), PON3 (Hsa)
- poml-1 (PON (paraoxonase) and MEC-6 Like): marker via orthology, IEA based on PON3 (Hsa)
- poml-2 (Arylesterase): marker via orthology, IEA based on PON1 (Hsa), PON3 (Hsa)
- poml-3 (SMP-30/Gluconolactonase/LRE-like region domain-containing protein): marker via orthology, IEA based on PON1 (Hsa), PON3 (Hsa)
- poml-4 (Arylesterase): marker via orthology, IEA based on PON1 (Hsa), PON3 (Hsa)

Disease: celiac disease
An autoimmune disease of gastrointestinal tract that is caused by a reaction located in small intestine to gliadin, a prolamin (gluten protein) found in wheat, and similar proteins found in the crops of the tribe Triticeae. The disease is associated with HLA-DQ gene. It has symptom abdominal pain, has symptom constipation, has symptom diarrhea, has symptom nausea and vomiting, and has symptom loss of appetite.
Identifier: DOID:10608
Synonyms: celiac sprue; coeliac disease; Gluten Enteropathies; Gluten Enteropathy; Gluten-Sensitive Enteropathies; gluten-sensitive enteropathy
Parent terms: is a autoimmune disease of gastrointestinal tract; is a Malabsorption Syndromes
